# UACC-257

Organism: Homo sapiens
Source: Harmonizome dataset Sanger Dependency Map Cancer Cell Line Proteomics
Set type: cell line
Association: gene-cell line associations by differential expression of genes across cell lines
Measurement: protein expression by mass spectrometry

Higher abundance (98):
- RNF185 (ring finger protein 185)
- ATP6AP1 (ATPase H+ transporting accessory protein 1)
- AVL9 (AVL9 cell migration associated)
- FAHD2A (fumarylacetoacetate hydrolase domain containing 2A)
- TCP11L1 (t-complex 11 like 1)
- HACD3 (3-hydroxyacyl-CoA dehydratase 3)
- ARSA (arylsulfatase A)
- GDF15 (growth differentiation factor 15)
- STX7 (syntaxin 7)
- RSRC2 (arginine and serine rich coiled-coil 2)
- VTI1B (vesicle transport through interaction with t-SNAREs 1B)
- FMN1 (formin 1)
- RPUSD3 (RNA pseudouridine synthase D3)
- EEF2K (eukaryotic elongation factor 2 kinase)
- MYO5A (myosin VA)
- PLCH1 (phospholipase C eta 1)
- DLGAP5 (DLG associated protein 5)
- VMA22 (vacuolar ATPase assembly factor VMA22)
- ATP6V1C1 (ATPase H+ transporting V1 subunit C1)
- SIRPA (signal regulatory protein alpha)
- PLEKHO2 (pleckstrin homology domain containing O2)
- TRIM32 (tripartite motif containing 32)
- MCAM (melanoma cell adhesion molecule)
- PAPOLG (poly(A) polymerase gamma)
- LOC105377329 (uncharacterized LOC105377329)
- CDK2 (cyclin dependent kinase 2)
- ABCC4 (ATP binding cassette subfamily C member 4 (PEL blood group))
- AMDHD2 (amidohydrolase domain containing 2)
- PPAN (peter pan homolog)
- APOC2 (apolipoprotein C2)
- PPL (periplakin)
- GLA (galactosidase alpha)
- PRKAR2B (protein kinase cAMP-dependent type II regulatory subunit beta)
- ATP6V0A1 (ATPase H+ transporting V0 subunit a1)
- STX3 (syntaxin 3)
- APOE (apolipoprotein E)
- CHCHD3 (coiled-coil-helix-coiled-coil-helix domain containing 3)
- ASAH1 (N-acylsphingosine amidohydrolase 1)
- SORT1 (sortilin 1)
- INTS12 (integrator complex subunit 12)
- CLCN7 (Cl-/H+ antiporter 7)
- PMEL (premelanosome protein)
- CTSA (cathepsin A)
- CAPG (capping actin protein, gelsolin like)
- SDCBP (syndecan binding protein)
- FDX1 (ferredoxin 1)
- MYH10 (myosin heavy chain 10)
- CDK12 (cyclin dependent kinase 12)
- TIMM8B (translocase of inner mitochondrial membrane 8 homolog B)
- DYNLL1P7 (dynein light chain LC8-type 1 pseudogene 7)
- SCPEP1 (serine carboxypeptidase 1)
- MAGED2 (MAGE family member D2)
- SLC27A3 (solute carrier family 27 member 3)
- VMA12 (vacuolar ATPase assembly factor VMA12)
- RPP25 (ribonuclease P/MRP subunit p25)
- ERP29 (endoplasmic reticulum protein 29)
- RAB27A (RAB27A, member RAS oncogene family)
- BTBD8 (BTB domain containing 8)
- CNP (2',3'-cyclic nucleotide 3' phosphodiesterase)
- GLMP (glycosylated lysosomal membrane protein)
- DHX38 (DEAH-box helicase 38)
- MED8 (mediator complex subunit 8)
- KTI12 (KTI12 chromatin associated homolog)
- VAT1 (vesicle amine transport 1)
- TYRP1 (tyrosinase related protein 1)
- RRP15 (ribosomal RNA processing 15 homolog)
- MED10 (mediator complex subunit 10)
- UBL3 (ubiquitin like 3)
- NEU1 (neuraminidase 1)
- MLPH (melanophilin)
- CEACAM1 (CEA cell adhesion molecule 1)
- STRIP1 (striatin interacting protein 1)
- TOLLIP (toll interacting protein)
- IDH3G (isocitrate dehydrogenase (NAD(+)) 3 non-catalytic subunit gamma)
- RASAL2 (RAS protein activator like 2)
- ATP6V1H (ATPase H+ transporting V1 subunit H)
- TMEM263 (transmembrane protein 263)
- STARD7 (StAR related lipid transfer domain containing 7)
- LOC105378547
- STX12 (syntaxin 12)
- COL1A2 (collagen type I alpha 2 chain)
- GNPTAB (N-acetylglucosamine-1-phosphate transferase subunits alpha and beta)
- RABGAP1 (RAB GTPase activating protein 1)
- IGSF8 (immunoglobulin superfamily member 8)
- ATP6V1E1 (ATPase H+ transporting V1 subunit E1)
- TFIP11 (tuftelin interacting protein 11)
- TPP1 (tripeptidyl peptidase 1)
- KIAA0319L (KIAA0319 like)
- ATP6V1G1 (ATPase H+ transporting V1 subunit G1)
- RBM19 (RNA binding motif protein 19)
- HMG20A (high mobility group 20A)
- POLR1D (RNA polymerase I and III subunit D)
- MED29 (mediator complex subunit 29)
- MITF (melanocyte inducing transcription factor)
- AK2 (adenylate kinase 2)
- TPPP3 (tubulin polymerization promoting protein family member 3)
- MED15 (mediator complex subunit 15)
- PTTG1IP (PTTG1 interacting protein)

Lower abundance (97):
ACSF3, ADA, ADGB, ADK, AIP, AQR, ATF2, ATL3, BCL10, BLOC1S3, CASP8, CCAR2, CCDC126, CCND1, CDKAL1, CLDN12, COG8, COPS4, DDX51, DHPS, DHX15, DHX29, DIAPH2, DMD, DNAAF10,
DNAAF5, DNPEP, EPB41L1, ERAP1, ERAP2, ERI3, EXOSC3, FCF1, FLJ31662, GTF3C3, HDAC2, HDAC4, HDDC3, HSP90AA4P, HSP90AB3P, IDE, IPO8, IRF2BP2, LANCL1, LOC105373961, LOC105377500, MANSC1, MARK2, MCM5, ME1,
MMP15, MRPL9, NCAPG, NEK7, NLRP1, NRM, NUF2, NUP160, PADI2, PLEKHA6, PNISR, PNP, POLD3, POLG2, PPP1CA, PREP, PRPH, PTBP3, PTER, RBM5, RIPK2, RNF11, RNF7, RPL27A, SCAMP1,
SERPINA10, SETD2, SHOC2, SMC1B, SMC6, SNRNP40, TAGLN, TBC1D13, TOP3A, TTC19, UBE2D3, UBIAD1, UBXN7, UCHL1, VPS33A, XRN1, ZC3H11B, ZKSCAN2, ZNF316, ZNF462, ZNF8, ZW10

Link: https://cellmodelpassports.sanger.ac.uk/passports/SIDM00108
